Organism: Mus musculus
Source: miEAA, miRWalk GO mature

microRNAs (6):
- mmu-miR-122-5p
- mmu-miR-136-5p
- mmu-miR-181a-5p
- mmu-miR-19b-3p
- mmu-miR-30e-5p
- mmu-miR-425-5p

microRNA set: GO0061003 positive regulation of dendritic spine morphogenesis
